AIM2 inflammasome complex assembly (GO:0140970)
Mus musculus, miEAA, GO Annotations indirect mature

microRNAs (7):
mmu-miR-331-3p mmu-miR-3065-5p mmu-miR-1931 mmu-miR-486b-5p mmu-miR-5125 mmu-miR-328-3p mmu-miR-486a-5p
